Relations of Homo sapiens RBM47 in MSigDB transcription factor motif sets, through Pathway Commons

RBM47 has its expression controlled by DBP; FOXA1; GCM1; HNF1A; MECOM; MYOD1; NR3C1; PITX2; SOX5; TCF3; TEAD1; ZEB1.